Neuroendocrine convertase 2 (PCSK2)
Therapeutic Target Database, literature-reported target

Gene: PCSK2
Synonyms: Proprotein convertase 2; Prohormone convertase 2; PCSK2; PC2; NEC 2; KEX2-like endoprotease 2
Class: Peptidase
EC number: EC 3.4.21.94
Function: Involved in the processing of hormone and other protein precursors at sites comprised of pairs of basic amino acid residues.

Drugs by highest clinical status
Investigative: Phenylacetyl-Arg-Val-Arg-4-amidinobenzylamide (inhibitor); peptide 18 (inhibitor)
